Regulator: Gtf3c5 (general transcription factor IIIC, polypeptide 5)
Species: Mus musculus
Database: RegNetwork

Targets (1):
Foxp3
